Transcription factor: CARF (calcium responsive transcription factor)
Species: Homo sapiens
Database: ChEA3 tissue library, osteoblast
Content: genes co-expressed with the factor in samples of this tissue

Co-expressed genes (300):
TMEM106B, TTBK2, PCMTD1, IFT80, EPS15, N4BP2L2, ARHGAP5, CLIP4, ZNF529, JMY, BBS2, CATSPERE, UBN2, ZFP90, SESN3, RNPC3, TTC14, RCOR3, RALGAPA1, ZBTB37, ZNF181, POLI, BCLAF3, FGF14, ZNF91,
GTF2IRD2B, ZNF33A, DOP1A, ZMAT3, MPDZ, LRCH3, BMPR1A, SCYL3, PHKB, CCDC180, SERAC1, ZNF436, ANKRD10, TBC1D12, PEX1, SPPL2A, SNX13, TOR1AIP1, WDR11, CEPT1, TBC1D5, FBXO25, KLHDC1, C6orf89, NHLRC2,
ZBTB44, NAALADL2, AMY2B, TMEM67, CPLANE1, RP11-1023L17.1, ULK2, TBCK, ZFP14, VPS13B, TRAM1, FAT4, FBN1, PHC3, RB1CC1, RNF103, ATM, KLHDC2, BCKDHB, SH3YL1, RBL2, CEP68, DAPK1, CEP126, GAB1,
LRRC37A3, MKLN1, XRN1, RRAGB, DDR2, RAB11FIP1P1, SETBP1, PPM1A, PLXDC2, DMXL1, SPG11, TUT4, CYP2U1, CAPN7, DNAH1, ICE2, ZNF624, CCPG1, FBXO3, PLEKHM3, SESTD1, ZKSCAN8, FBXL4, KCTD18, ACAP2,
ZKSCAN1, SEPSECS, UBE2Q2P1, ZNF84, TP53INP1, FAM13B, DMGDH, RCBTB2, PRKAR1A, SNX14, DPY19L4, NCOA2, ZNF37BP, BLTP1, KRIT1, GOLM2, RUFY3, SAV1, SLC66A3, ZNF780B, SSBP2, CREBRF, ASB8, ZNF737, ZMYM5,
ZNF846, NHLRC3, OXR1, ELK4, ASAP3, PTPRG, FAM8A1, ZBTB1, NPIPB4, ZNF333, ZNF615, PTPN4, ZNF224, FCHO2, KIF27, PSEN1, PFN1P2, ELF2, SLC38A2, STX7, ZNF225, FGF7, EFCAB7, ZFYVE9, MBTD1,
BRD10, KMT2C, ZNF606, MAN1C1, AF011889.5, SHPRH, ATOSA, LRRC27, HECTD4, UBXN2B, MON2, AGGF1, ERMARD, WDFY3, ZNF441, PCMTD2, ZNF638, BBS1, DST, GABPA, RNF139, FRS2, SLC30A4, ZNF573, VPS50,
ZNF708, CLDN18, RAB33B, PLSCR4, DDX17, SNX21, TCTN1, ZNF808, PGAP1, TP53BP1, TRPC1, ZMYM2, ADD3, DCAF10, S100PBP, HCFC2, FAM13C, RBMS3, GTF2I, MBD5, LPAR6, BIVM, ABHD18, MIER1, USP25,
WDR35, TANK, FMO5, TOGARAM1, RP11-30L15.4, ARIH1, ECM2, VPS8, EFHC1, MMAA, IL1RAP, PEAK1, ARHGEF12, BMS1P1, EFCAB13, VGLL3, SMAD4, RBMS1, PRMT2, B3GALNT2, AFTPH, CRY2, ATF2, TRIM13, CYBRD1,
BAZ2B, DCUN1D1, TRIM2, SBF2, TNKS, VPS13D, TMX4, SCART1, DCDC2B, VPS13A, ZNF570, APPBP2, KIDINS220, SNRK, ZNF510, KIAA1143, RASGEF1B, ANKRD36, SLC25A27, SEL1L, INPP4A, ZYG11B, CD160, INPP5B, DRC3,
CDK13, MPPE1, ZSCAN23, DCAF17, WDR27, ANGEL2, FBXL3, UBXN7, SLC49A4, RP11-632K20.7, CREBL2, RNF13, RRM2B, CAMK1D, TDRD3, KLHL36, SAXO6, NBPF12, LEPR, CENPC, EXOC6B, ZNF701, JMJD1C, PROX2, SGMS1,
TTC34, ADAM17, RNF170, GALNT1, HIPK3, RIMS3, ADCY9, TTC39B, RP11-848P1.9, RP11-295P9.13, ANK2, ESYT2, DENND4C, POLR2M, CDC42BPA, TRAPPC11, ARNT, ETAA1, ARHGAP12, FBXL17, SPAST, TCP11L2, ATP11B, BTBD8, UBR2
